Organism: Homo sapiens
Source: miEAA, miRTarBase mature

microRNAs (1):
- hsa-miR-335-5p

microRNA set: BPIFA1
